Gene set: TG(16:1(9Z)/20:3n6/20:4(8Z,11Z,14Z,17Z))
Species: Homo sapiens
Database: Harmonizome dataset HMDB Metabolites of Enzymes
Link: http://www.hmdb.ca/metabolites/HMDB48826
Set type: metabolite
Association: protein-metabolite associations by manual literature curation
Measurement: association by literature curation

Genes (34):
- APOA1 (apolipoprotein A1)
- APOA4 (apolipoprotein A4)
- APOA5 (apolipoprotein A5)
- APOB (apolipoprotein B)
- APOC3 (apolipoprotein C3)
- APOE (apolipoprotein E)
- CD36 (CD36 molecule (CD36 blood group))
- CEL (carboxyl ester lipase)
- CES1 (carboxylesterase 1)
- CETP (cholesteryl ester transfer protein)
- CPT1A (carnitine palmitoyltransferase 1A)
- CPT1B (carnitine palmitoyltransferase 1B)
- CPT2 (carnitine palmitoyltransferase 2)
- DGAT1 (diacylglycerol O-acyltransferase 1)
- DGAT2 (diacylglycerol O-acyltransferase 2)
- LIPA (lipase A, lysosomal acid type)
- LIPC (lipase C, hepatic type)
- LIPE (lipase E, hormone sensitive type)
- LIPF (lipase F, gastric type)
- LIPG (lipase G, endothelial type)
- LPL (lipoprotein lipase)
- MGLL (monoglyceride lipase)
- MOGAT1 (monoacylglycerol O-acyltransferase 1)
- MOGAT2 (monoacylglycerol O-acyltransferase 2)
- MOGAT3 (monoacylglycerol O-acyltransferase 3)
- MTTP (microsomal triglyceride transfer protein)
- P4HB (prolyl 4-hydroxylase subunit beta)
- PLB1 (phospholipase B1)
- PNLIP (pancreatic lipase)
- PNLIPRP1 (pancreatic lipase related protein 1)
- PNLIPRP2 (pancreatic lipase related protein 2 (gene/pseudogene))
- PNPLA3 (patatin like domain 3, 1-acylglycerol-3-phosphate O-acyltransferase)
- PNPLA4 (patatin like domain 4, phospholipase and triacylglycerol lipase)
- SLC27A1 (solute carrier family 27 member 1)
